negative regulation of vascular endothelial growth factor receptor signaling pathway (GO:0030948)
Mus musculus, miEAA, GO Annotations indirect mature

microRNAs (14):
- mmu-miR-541-5p
- mmu-miR-24-3p
- mmu-miR-680
- mmu-miR-3473c
- mmu-miR-324-3p
- mmu-miR-340-5p
- mmu-miR-1894-5p
- mmu-miR-9-5p
- mmu-miR-7b-5p
- mmu-miR-692
- mmu-miR-5110
- mmu-miR-214-3p
- mmu-miR-761
- mmu-miR-149-5p
